# Dysembryoplastic Neuroepithelial Tumor

Organism: Homo sapiens
Source: Harmonizome dataset DisGeNET Gene-Disease Associations
Set type: disease
Association: gene-disease associations curated from genetic association studies
Measurement: genetic association by data aggregation from genome-wide association and other genetic association studies

Genes (17):
SGSM3, BRAF, TNF, PIK3CD, IDH1, ABCG2, MVP, CD34, PIK3CG, FAM131B, FGFR1, PIK3CA, SYP, CD99, DCX, PIK3CB, SETBP1

Link: https://www.disgenet.org/browser/0/1/0/C1266177
